rno-miR-200b
Rattus norvegicus, miRecords validated targets

Validated targets (2):
- Zeb1 (zinc finger E-box binding homeobox 1): PMID 19167416
- Zeb2 (zinc finger E-box binding homeobox 2): PMID 19167416
